Organism: Homo sapiens
Source: Harmonizome dataset NURSA Protein Complexes
Set type: protein complex
Association: protein-protein complex associations by identification of protein in complex recovered using IP-MS
Measurement: protein complex by immuno-precipitation followed by mass spectrometry

Genes (83):
- CSTF2T (cleavage stimulation factor subunit 2 tau variant)
- H2BC10 (H2B clustered histone 10)
- MN1 (MN1 proto-oncogene, transcriptional regulator)
- DCD (dermcidin)
- HNRNPM (heterogeneous nuclear ribonucleoprotein M)
- LIMS2 (LIM zinc finger domain containing 2)
- DIAPH2 (diaphanous related formin 2)
- EML1 (EMAP like 1)
- SRP14 (signal recognition particle 14)
- ARID3B (AT-rich interaction domain 3B)
- RPS8 (ribosomal protein S8)
- NUCLEOLIN (nucleolin multifunctional protein)
- FHL3 (four and a half LIM domains 3)
- RPL11 (ribosomal protein L11)
- DDX17 (DEAD-box helicase 17)
- SNRPC (small nuclear ribonucleoprotein polypeptide C)
- MAD1L1 (mitotic arrest deficient 1 like 1)
- MKI67 (marker of proliferation Ki-67)
- TUBA1C (tubulin alpha 1c)
- TUBB (tubulin beta class I)
- SNRPA (small nuclear ribonucleoprotein polypeptide A)
- EEF1A2 (eukaryotic translation elongation factor 1 alpha 2)
- SRP72 (signal recognition particle 72)
- SNRPF (small nuclear ribonucleoprotein polypeptide F)
- CSTF1 (cleavage stimulation factor subunit 1)
- MATR3 (matrin 3)
- SEC16A (SEC16 homolog A, endoplasmic reticulum export factor)
- LMNA (lamin A/C)
- SNRPD3 (small nuclear ribonucleoprotein D3 polypeptide)
- EML2 (EMAP like 2)
- QSER1 (glutamine and serine rich 1)
- ACTG1 (actin gamma 1)
- HSPA2 (heat shock protein family A (Hsp70) member 2)
- PBRM1 (polybromo 1)
- FLNA (filamin A)
- SMARCA5 (SNF2 related chromatin remodeling ATPase 5)
- DDX5 (DEAD-box helicase 5)
- RFC5 (replication factor C subunit 5)
- B3GLCT (beta 3-glucosyltransferase)
- RPS3 (ribosomal protein S3)
- SRP54 (signal recognition particle 54)
- RBBP7 (RB binding protein 7, chromatin remodeling factor)
- WDR82 (WD repeat domain 82)
- HSPA8 (heat shock protein family A (Hsp70) member 8)
- SSB (small RNA binding exonuclease protection factor La)
- NUMA1 (nuclear mitotic apparatus protein 1)
- QKI (QKI, KH domain containing RNA binding)
- HSPA6 (heat shock protein family A (Hsp70) member 6)
- SRP19 (signal recognition particle 19)
- MEF2C (myocyte enhancer factor 2C)
- ARID3A (AT-rich interaction domain 3A)
- FUS (FUS DNA/RNA binding protein)
- MYH9 (myosin heavy chain 9)
- DFFA (DNA fragmentation factor subunit alpha)
- INPPL1 (inositol polyphosphate phosphatase like 1)
- TUBB6 (tubulin beta 6 class V)
- TUBA3E (tubulin alpha 3e)
- TOP2B (DNA topoisomerase II beta)
- TUBB2A (tubulin beta 2A class IIa)
- RPL7 (ribosomal protein L7)
- MEF2A (myocyte enhancer factor 2A)
- RFC3 (replication factor C subunit 3)
- RCOR3 (REST corepressor 3)
- MEF2D (myocyte enhancer factor 2D)
- CPSF1 (cleavage and polyadenylation specific factor 1)
- HSPA5 (heat shock protein family A (Hsp70) member 5)
- SRP68 (signal recognition particle 68)
- RFC4 (replication factor C subunit 4)
- HSPB1 (heat shock protein family B (small) member 1)
- DSP (desmoplakin)
- EML4 (EMAP like 4)
- HSPA1B (heat shock protein family A (Hsp70) member 1B)
- TUBB4B (tubulin beta 4B class IVb)
- MYL12A (myosin light chain 12A)
- NAT10 (N-acetyltransferase 10)
- ACTG2 (actin gamma 2, smooth muscle)
- TPR (translocated promoter region, nuclear basket protein)
- UMPS (uridine monophosphate synthetase)
- SCAF8 (SR-related CTD associated factor 8)
- EEF1G (eukaryotic translation elongation factor 1 gamma)
- TOP2A (DNA topoisomerase II alpha)
- CSTF3 (cleavage stimulation factor subunit 3)
- RUVBL1 (RuvB like AAA ATPase 1)

Set: BL8699 (ARID3B)
